Organism: Homo sapiens
Source: Gene Ontology annotations
Aspect: cellular component
Evidence codes: EXP inferred from experiment

Genes annotated directly (1):
- EXOC4 (exocyst complex component 4): is active in, EXP (part of 9+0 non-motile cilium) PMID:26582389

GO term: ciliary shaft
The mid part of a cilium between the ciliary base and ciliary tip that extends into the extracellular space.
Identifier: GO:0097544
Synonyms: cilial shaft; cilium shaft; flagellar shaft; flagellum shaft
Parent terms: is a cellular anatomical structure; part of cilium
